Disease: fragile X syndrome
Species: Drosophila melanogaster
Database: Alliance of Genome Resources disease annotations
Description: A syndrome that is characterized by moderate to severe mental retardation, macroorchidism, and distinct facial features, including long face, large ears, and prominent jaw, and has material basis in X-linked inheritance and a loss of FMR1 function.
Identifier: DOID:14261
Synonyms: Fra(X) Syndrome; fragile X-F mental retardation syndrome; Fragile X Mental Retardation Syndrome; Fragile X Syndromes; FRAXA Syndrome; FRAXA Syndromes
Parent terms: is a X-linked dominant disease; is a syndrome; is a Sex Chromosome Disorders; is a X-Linked Intellectual Developmental Disorders
Child terms with annotated genes: fragile X-associated tremor/ataxia syndrome (1); X-linked intellectual developmental disorder 109 (1)
Evidence codes: IEA electronic annotation

Associated genes (2):
- mir-219 (mir-219 stem loop): implicated, CEA (P{UAS-mir-219.W}unspecified) PMID:30528775
- Fmr1 (Fragile X messenger ribonucleoprotein 1): implicated, CEC (Fmr1<Δ50M>) PMID:24046358; CEC (Fmr1<Δ50M>) PMID:29114039; CEC (Fmr1<Δ50M>) PMID:18280750; 134 more | implicated via orthology, IEA based on FMR1 (Hsa), Fmr1 (Mmu), Fmr1 (Rno), fmr1 (Dre)

Further genes annotated to more specific terms (1):
lilli
